Organism: Homo sapiens
Source: Enrichr library Rare Diseases AutoRIF Gene Lists
Set type: genes associated with a disease
Resource: https://amp.pharm.mssm.edu/geneshot/

Genes (82):
POGZ, ASXL1, SRY, SFRP1, MAFB, PAX2, SNAI2, NF1, PDGFRB, DCC, NR5A1, NKX2-1, EPC2, RAI1, OLIG2, FAU, KYNU, FOXG1, ADSL, SMS, KANSL1, MAP2K2, DLX1, ATRX, ZEB2,
FOS, HSD17B3, MKI67, DELEC1, WNT1, ARHGAP15, MBD5, PKD1, SIX2, PAX6, SRD5A2, NEUROG2, CDKL5, CREBBP, SMAD7, IL10, CASP3, HDAC1, CNTNAP2, HNF1B, OLIG1, TCF4, SLC9A6, WT1, RET,
NIN, TWIST1, ERG, HERC2, KDM5C, MSN, MEF2C, PHOX2B, MECP2, QTMAN, EP300, KMT2D, TCTA, CAPS, JAKMIP1, SOX2, BCL11B, HEY2, PTF1A, GLIS3, EHMT1, ASCL1, RHO, SOX10, CD34,
UBE3A, KAT6B, GEMIN2, CASK, GLDC, CHD4, CNTNAP5

Gene set: Mowat-Wilson syndrome
